GO term: transcription factor TFIIE complex
Species: Sus scrofa
Database: Gene Ontology annotations
Description: A transcription factor which in humans consists of a complex of two alpha and two beta chains. Recruits TFIIH to the initiation complex and helps activate both RNA polymerase II and TFIIH.
Identifier: GO:0005673
Parent terms: is a RNA polymerase II transcription regulator complex; part of RNA polymerase II, holoenzyme
Aspect: cellular component
Evidence codes: IBA biological aspect of ancestor; IEA electronic annotation

Genes annotated directly (2):
- GTF2E1 (general transcription factor IIE subunit 1): part of, IBA; IEA
- GTF2E2 (general transcription factor IIE subunit 2): part of, IEA; IBA
